Disease: developmental and epileptic encephalopathy 107
Species: Drosophila melanogaster
Database: Alliance of Genome Resources disease annotations
Description: A developmental and epileptic encephalopathy characterized by onset of seizures in the first months of life, severe global developmental delay, profound intellectual disability, progressive microcephaly, and hypotonia that has material basis in homozygous mutation in the NAPB gene on chromosome 20p11.
Identifier: DOID:0070393
Synonyms: DEE107; early infantile epileptic encephalopathy 107; NAPB-RELATED CONDITION
Parent terms: is a autosomal recessive disease; is a developmental and epileptic encephalopathy
Evidence codes: IEA electronic annotation

Associated genes (1):
- alphaSnap (alpha Soluble NSF attachment protein): implicated via orthology, IEA based on NAPB (Hsa)
